Organism: Homo sapiens
Source: miEAA, miRPathDB GO Biological process mature

microRNAs (27):
hsa-let-7c-3p, hsa-miR-101-3p, hsa-miR-126-3p, hsa-miR-128-3p, hsa-miR-135a-5p, hsa-miR-135b-5p, hsa-miR-138-5p, hsa-miR-145-5p, hsa-miR-146a-5p, hsa-miR-181a-5p, hsa-miR-186-5p, hsa-miR-199a-5p, hsa-miR-199b-5p, hsa-miR-200a-3p, hsa-miR-200a-5p, hsa-miR-200b-3p, hsa-miR-200c-3p, hsa-miR-203a-3p, hsa-miR-204-5p, hsa-miR-206, hsa-miR-21-5p, hsa-miR-214-3p, hsa-miR-29a-3p, hsa-miR-34a-3p, hsa-miR-429,
hsa-miR-452-5p, hsa-miR-4693-5p

microRNA set: outflow tract morphogenesis
